# RPS26

Organism: Homo sapiens
Source: Harmonizome dataset Pathway Commons Protein-Protein Interactions
Set type: interacting protein
Association: protein-protein associations from low-throughput or high-throughput protein-protein interaction data
Measurement: association by data aggregation

ribosomal protein S26. Ribosomes, the organelles that catalyze protein synthesis, consist of a small 40S subunit and a large 60S subunit. Together these subunits are composed of 4 RNA species and approximately 80 structurally distinct proteins. This gene encodes a ribosomal protein that is a component of the 40S subunit. The protein belongs to the S26E family of ribosomal proteins. It is located in the cytoplasm. As is typical for genes encoding ribosomal proteins, there are multiple processed pseudogenes of this gene dispersed through the genome. [provided by RefSeq, Jul 2008] (NCBI Entrez Gene Database, 6231)

Genes (1889):
IFI16, MAP4K4, GCC2, GTF2I, PATL1, RFC4, CCT3, SEC11C, FLNA, KRT2, PKM, XRN2, RPL10L, LONP1, ARSB, SNRPE, CWF19L2, TUBB3, RPL24, TTC9C, SGPL1, CMYA5, CUL4B, DIS3, NQO1,
NAPA, PCCB, RBM27, RFC3, POLD1, SIK3, DDX46, PPP2R5E, COASY, FER, CDH1, PTK2B, DRAP1, FSCN1, RAN, MYO3B, MYO1C, HSD17B10, HSPG2, GAPDH, DNAJC7, RAD50, GRB7, NCBP1, MARCKSL1,
DNAJA1, ACP1, DBT, SRSF4, FOXK1, RFC1, VAV3, SRSF2, H2AC20, CHCHD1, ASB2, PIAS2, CRYZ, SET, HTATSF1, THOC2, NDRG1, RPL31, LSM4, MRPL18, PABPC4, MTREX, HADHA, IKBKE, MED13,
FUS, ZSWIM9, POLR3E, NOLC1, RPL30, POLD3, SLC7A6, MYH13, SNRPD3, LSG1, MAPRE1, RPL7, MYL6, ZC3H11A, RSL1D1, APP, RPN1, PPIA, RPA2, ANKRD17, SHOC2, CCAR1, HNRNPDL, TDRD5, HNRNPCL1,
GNL3, SOX9, AFDN, ARHGEF4, ZYX, MORF4L2, DICER1, AKR1C1, DLST, MYL4, NAT10, HNRNPA0, PPL, MYLK2, NOB1, MICU2, EIF3CL, DDX42, HADHB, SNAP23, LAS1L, SLC1A3, GSK3B, LSM14A, BAG6,
EXOSC9, TGM3, ARPC5, GSTK1, HSPA6, RBM3, HNRNPL, SEPTIN9, PSMB5, CSTF1, GCN1, RTCB, RPL37, CSTF2, PSMA5, RPS29, POLR2D, PUS1, SREK1, DLX4, GDF15, KRT10, TRMT61B, HNRNPH1, TFG,
DNAJA2, MET, CCT4, EXOSC10, SRPK1, ZNF638, ATP6V1B2, ASAH1, PPIL1, SACK1H, CORO1C, TRIM24, PUS7, PROSER2, IST1, PLRG1, MYBBP1A, ESR2, PRKDC, VCAM1, H2BC11, KRT14, MRPS21, RPS2, H4C6,
HIP1R, PRKACA, TANK, CCNT1, ABCD3, PIP, CHM, LRRC47, PRPF8, CORO1B, THUMPD1, PDIA6, H2BC21, YWHAZ, BRD8, PAFAH1B2, PHF5A, TRMT6, MCM3, NELFE, PGK1, CAMK1D, IGF2BP2, RBM47, YARS2,
SART3, SSRP1, CCT6A, DNAH2, ERLIN2, SMC2, SLC25A13, LARS1, DNAH1, MED14, MAP4, MACROD1, ENO1, POLB, PSMD9, H1-2, TF, EPRS1, SYNCRIP, UBN1, WDR1, ZC3H14, CKB, MYO18A, STK10,
LUC7L2, RPS7, RPS21, CTSH, MSI2, PSMB1, ERI1, CDIPT, BROX, ATP5ME, MYL6B, SYNPO, H2AC4, PKN1, FLII, IPO8, H2BC15, CRYBG1, LUZP2, FMR1, SHROOM3, MRPL40, UBE2M, EIF1B, CWF19L1,
RAB5C, MRPL45, SRPRA, TARS2, CSE1L, ACOT9, BAZ1A, UBE2N, SART1, NPLOC4, ITGA5, EEF1A2, EIF4G1, TFPI, UTP18, MCM6, NARS1, HMGB2, MARS1, H2BC3, SNRNP200, AP2A2, CTNNB1, GTF3C5, APRT,
UFL1, DDX47, IGF2BP3, KRT73, SF3B1, SHMT2, LCP1, KNDC1, EEF1G, FXR1, THBS1, PPP1CB, VPS41, SNRPB, SLC25A10, RAP1B, KIF2C, KIDINS220, TK1, VPS28, CBR1, NSRP1, H2AJ, RPN2, HPSE,
MYH7B, H3-3A, EED, CNOT1, MAPK1, HSPB1, EMD, LUZP1, TCP1, RPS4X, YTHDF3, RPS15A, H2AC13, ARHGEF1, PLOD3, THAP11, CCM2L, H2BC17, KRT7, DCD, MACF1, METTL16, RIMS2, H2BC13, CNN2,
BZW2, PPP1CC, NELFA, EGFR, TP53BP1, SSB, NOP58, DDX55, DDX39B, NARS2, CCT8, PREPL, CUL5, PSME3, KPNA2, DDX27, MRTO4, TSLIG3C, GTF2B, PSMG1, CPT1A, LIN28B, UACA, ALDH3A2, UBL4A,
RPL23A, SMARCC1, KRT31, NUDT16, VAPA, NUSAP1, ACTR2, GTPBP1, NIP7, MAGEB2, INTS3, TAF1, KTN1, PRRC2A, MRPL22, POLR3A, MRPL44, DNAJA3, GSN, ATP5PB, RPL13AP3, CLTA, HNRNPH3, IMP3, H2BC14,
SUCLA2, RPS14, AZU1, DECR1, LLGL2, EHHADH, VAMP8, AGO4, TPM1, MARK4, KHSRP, SRI, RPL5, MED23, SMARCAL1, MRPS31, HEXIM2, CFAP410, PSMA2, HEBP1, ZC3H15, DHX30, GSPT1, TYMS, HSP90AB1,
ACTN4, PPP1CA, MED4, CELF2, ACSM2B, PRKCA, GOLGA2, FUBP1, PRMT1, RPS11, YES1, RPL38, EXOSC1, TOMM34, EIF2AK2, POLG, DDX1, VCP, IPO5, LSM7, HR, HP1BP3, HBE1, ERH, RTRAF,
RHOT2, SF3A3, TCOF1, ANXA2, H1-0, PDCD6, CLTB, CMAS, LAMB2, EIF3M, PSMC3, TUBB2A, HTRA1, RPL18A, EPB41L2, LSM6, SARS1, ULK3, KRT15, H2AC12, CTNND1, PIM1, MYL12A, CYCS, HSPE1,
PPP1R12A, UGDH, PCBP2, ACTN3, SYK, ARL2, RPS9, TTN, PCCA, GTPBP10, CCDC86, PTCD1, GNB4, GOLGA4, SAR1B, HSPA4, NOP9, NAA15, GFAP, IPO7, RBM43, EPS15L1, AZI2, PRDX1, DNM2,
RPL11, CAPN1, PRKCB, CSNK2B, FEN1, DNTTIP1, JUP, SF1, HDLBP, EXOSC6, LRRFIP2, ARID3A, SRSF5, NAP1L1, PDIA4, PABPC1, EP300, EIF5B, TXN, SCYL2, SYNGAP1, TJP1, H2BC5, HS2ST1, PAIP1,
PSMA3, LARP4, NSUN2, KRT5, SMC1A, PTBP1, HCFC1, RPL27A, SUPV3L1, MRPS34, CLASP2, ISG20L2, FASTKD2, CKAP4, IARS1, RAP2B, CDC5L, UBE2NL, GVINP1, TMOD3, EWSR1, COMT, FBL, KRT13, CCT7,
HMGB3, EEF1E1, IGF2R, TIAL1, MAP1S, MRPL11, NFAT5, CDH2, RPUSD2, DSP, PPT2, EIF2S3, STOM, MTHFD1, HRNR, HNRNPUL1, NOP56, RBM26, BAIAP2L1, BYSL, MRPL43, THOC6, JAK1, POLDIP2, RBMX,
LYPLA1, UBTF, CSNK2A1, XRCC1, TAOK2, NDUFS3, S100A8, TOP1, DYNC2H1, NUAK1, RANBP2, TPM4, USP10, LIG3, RPLP1, PRPF6, NUP210, RPL22, EDC4, PDF, CLIC1, CDK3, RBM15, RBM28, DAZAP1,
PSMB6, SQSTM1, GRWD1, RPL21, LRRC59, CMSS1, DYNLL1, LAD1, SEC31B, MPHOSPH10, KHDRBS1, PURA, DDB2, DIAPH1, GOLGB1, DNAJC10, NDUFAF2, POP4, SLIRP, ANKHD1, NBPF8, RDX, APOB, CCT5, TBC1D15,
ITSN2, MYO1D, EIF3L, RPS6KA1, SYCP2, KRT77, RBM25, VPS26A, RPL35, ARPC3, EIF3A, ACTG1, MRE11, TLN1, ERCC4, ZNF346, EIF4A1, ACTA2, COIL, FN1, PRKAA1, ZCCHC3, RAB7A, GRB2, POTEE,
KRT18, NTPCR, PYCR3, HSPA7, AHNAK, RBM17, LRBA, MRPS9, PRPF31, ALDH1B1, EIF3D, ALKBH5, RPS6, SMARCC2, LUC7L3, RPS19BP1, PELP1, CCT2, TSLIG2, COL17A1, CACYBP, NOC4L, RPS6KA4, ATP5F1B, EIF3K,
PTPN11, TARS1, MTHFD1L, EIF3F, PATZ1, SIPA1L2, TUBA4A, EFTUD2, AKAP8, SUPT4H1, MTA2, TMED10, TAGLN2, ACLY, RPL12, AKAP9, ACACA, RMDN3, NELFB, ZRANB2, PABPC5, CRKL, CBL, TTC21B, RBM12,
NECAP2, FBXL13, KRT16, DR1, HNRNPC, SNU13, ESD, TARDBP, MYCBP, ACTBL2, GART, MSH3, HNRNPA1L2, SYMPK, MYO1B, ABCF1, MPRIP, NDUFA9, DHX9, NUP205, KRT6A, CHTF18, EEF1A1, SF3B5, PRKCSH,
FXR2, TBK1, MOGS, MRPS15, IQGAP1, INTS1, RPL32, SRSF9, EIF4E, MRPS16, MRPS17, TPM2, SVIL, H2AC7, MIF, RPL34, CBX3, EPPK1, RPL29, CTCF, HSPH1, INPPL1, DHCR7, GTF3C1, HNRNPUL2,
U2AF1, YWHAH, EXOSC4, POLDIP3, SEMG2, ATIC, RNF149, PDCD5, AGO2, TRIM21, DHX37, CAPZA1, TDP1, MRM1, MCCC2, TNRC6A, ITGAV, AIMP1, FASN, PTRH2, CDC16, NUDT21, ESYT1, GNB1L, PECR,
GTF2E1, PRMT5, WDR36, WDR26, PSMD13, GPRC5A, ZC2HC1A, GSK3A, POLR2H, SMARCA5, PUF60, SND1, LMNA, AURKA, RRP1, CAND1, CNTRL, CDKN2AIP, NDUFA2, AQR, NOC2L, U2AF2, PTGES3, PCBP1, FBXO22,
PRKAB1, HNRNPD, CUL1, CCDC106, USP39, ARFGEF2, ATP5PD, ACTB, SMURF2, PRP4K, EEA1, PSMA4, POF1B, BMP2K, BCAP31, BCLAF1, RPS13, RPL26, RPL17, SNRPA, POLR1G, ATP5F1A, HNF1A, ANP32B, HSDL2,
XAB2, RPS24, DDX6, G3BP1, ZC3HAV1, EML4, ABLIM1, TOX4, PNPLA6, MYO1A, DDX18, SF3A1, SEC22B, GEMIN5, ZFP91, RPS20, ALKBH7, POLR1E, KCNAB1, TP53, RAC1, HMGB1, EIF4G3, EIF1AX, USP7,
CCDC88C, MAGT1, SNRNP70, RCC2, STON2, PSMC4, S100A7, DYNC1H1, MRPS12, MPP1, PDPK1, TSR1, HNRNPA1, RPA1, TRIM25, SNRPD1, ESRP2, TSLIG3B, DDX39A, KRT17, SCIN, NIPSNAP1, PDAP1, H1-1, GPATCH4,
ATXN2L, ACOT13, ARPC2, ARG1, ECPAS, TBKBP1, SRP14, RBM42, NUP153, ABLIM3, NAPG, HNRNPA3, MDH2, RUVBL2, TNK2, CTSD, MRPS11, BPIFC, SMC4, HDAC1, DARS2, NPM1, ASF1A, EIF2A, ACTC1,
PNN, PSMC6, RPL7A, ALDH18A1, PEG3, RARS1, PRPS2, PHB2, NEDD8, RPL3L, EIF2S1, HNRNPF, ALB, AURKB, DHRS2, NOA1, CAPRIN1, CPSF2, TRA2B, SNX3, H1-3, POLR2E, PRRC2C, MED1, PRKAB2,
PFKP, PSMB2, SF3B4, HSP90AA1, RBMS1, ASCC2, MRPL15, LSM2, KRT80, SCAF11, SLC25A22, SATB1, PCNA, RECQL, SEC23B, PPA1, KRT4, C1QBP, PARP2, SMN2, VPS13D, DDX41, ARF6, SNRPD2, AKR7A2,
CFL1, TOP2B, QKI, PSMD1, MED24, EIF3G, HNRNPK, SUPT5H, NUP188, PSMA7, XPO1, SEPTIN2, LYPLA2, ASPH, HDAC6, HBG1, KLB, PURB, DDR1, KCTD12, XPA, TRMT2A, PFDN2, CAPNS1, GYS1,
SRSF10, PUM1, SRSF7, STOML2, SFPQ, SLTM, RBMXL2, UTRN, MRPL48, STMN1, CPSF7, EIF3H, GOLGA3, UBR4, SURF4, SMTN, MSN, TNRC6B, UBAP2L, POLR3D, HNRNPA2B1, PFN1, PRDX4, SPCS2, CALCOCO2,
HSPD1, KRI1, MYC, PAK1IP1, EIF4H, NFATC2IP, MAPKAPK2, DHX38, TUBB, DYNC1LI1, HARS2, MSH6, RFC2, DDX23, AGO3, ACTR3, MAP1B, ARRB1, EEF1B2, PSMB4, TOP2A, GTF3C4, SMARCA4, SSR4, ASCC3,
MKI67, HKDC1, SEC11A, POLR1A, CAVIN3, CHERP, ALKBH2, PPID, MAPK14, NAE1, ASNS, MCM5, TAF15, GEMIN2, PPP2R1A, GNB1, FARP1, RPS27A, RPS23, DST, UCK2, DDX3X, KRT19, PICALM, HNRNPLL,
GMFB, MARK2, EP400, MPG, NAA38, PTPN23, PIAS1, APTX, PPP2CA, HEATR4, MYH9, SRPK2, FLNC, MRPL16, ILF3, DECR2, RANGAP1, FUBP3, PSMC5, EIF4G2, TMEM214, H2AC6, DNAJC9, PSMD3, MNDA,
NCAPD3, RPL28, SERPINB12, RBM19, EPB41, TFB2M, RPP30, FARSB, HNF4A, ATP9A, SRPRB, ACOX1, DDX5, RASAL3, ANP32A, DDX21, STAT1, RPL23, BUD31, ERLIN1, LARP4B, DDB1, ARHGEF2, KRR1, DBN1,
HNRNPR, EZR, RPA3, POLR3H, RPL15, MPO, ANAPC5, DEK, TUBB4B, LMNB1, KRT8, SRSF6, FLOT1, H2AZ2, SNRPC, DAP3, CDK2AP1, SOS1, RPS25, RACGAP1, PRKCD, MVP, STXBP3, NUMA1, DDX54,
CLIC2, RALY, SLC25A6, RAB10, TPR, LSM1, PBRM1, MLLT1, WNK4, PRKAG1, HDAC2, VASP, CFL2, RNF2, AGBL1, RPS27, HEXIM1, TJP2, RPL3, S100A9, PABPN1, CAMK2G, PSIP1, CBLB, POLR1D,
GRSF1, YBX3, SERBP1, S100A10, PARN, POLG2, DNMT1, RACK1, SLX9, PBXIP1, YWHAG, YTHDF1, PTBP3, STRAP, MSH2, GTF3C3, RPL26L1, SCRIB, PPT1, ME2, FLOT2, PYM1, GSTM3, RUVBL1, POLR3B,
DHCR24, SCN1A, EEF2, COLGALT1, H2AC25, UTP3, DYNC1I2, EIF5, POLR1C, KRT78, GLUD1, SSR1, OGDH, MED27, RFC5, PLOD1, LRRC1, LSM14B, EIF4A3, RPS5, POLR2A, GRPEL1, MRPS23, ELF1, MRPS6,
SUMO3, MRPS28, PHF3, NME4, KANK2, EIF3E, GNB2, NME2, RPL6, UBB, SRRM2, RPL14, HSD17B8, PINX1, PAICS, GPKOW, KATNAL2, ARID3B, PIN1, GALK1, MRPL19, PABPC1L, NUFIP2, EMG1, SMU1,
APEX1, GOLGA7, KIFC1, PSMC1, MRPS5, H3C15, GANAB, ETF1, CELF1, NOP2, BUD23, PSMA1, SF3B2, ITGB4, THYN1, RPL13A, TOE1, ADD1, DIS3L2, RPL8, NUP214, NOP16, KIF2A, PGD, HSCB,
RPS3A, PLK1, RPL37A, BMS1, EPB41L1, PFKL, SURF6, U2SURP, MDM2, LSM3, ITPR3, EIF4B, RAMAC, EXOSC2, MRPL13, CAMK2D, COL8A1, MRPS26, MYH4, YBEY, DHX15, SNRPA1, NOP53, RTCA, KARS1,
DCXR, AP2A1, METTL17, MRPS27, DTYMK, GUF1, RPS4Y1, POM121, PTCD3, NOL7, MAP3K11, H2BC18, RNH1, COPE, RPS6KA6, PSMG2, PPP1R10, DAPK3, TUBA1C, CHMP2A, RAE1, PRKAG2, CHLSN, AUH, CGGBP1,
ZCCHC8, EBNA1BP2, NOC3L, COPB2, TSN, DDX3Y, STK4, POP5, FOXK2, GAK, XRCC5, CTTN, DUT, SDHA, OLA1, EIF3I, HBA2, SIK2, RPF2, UBE2L3, MEMO1, PSMA6, MATR3, SPR, BANF1,
ZNF326, SPECC1, MCF2L, RAVER1, SF3B3, CAT, SCAF4, SENP3, PSMD4, ZNF787, CLNS1A, ESF1, MARCKS, IMMT, PRPF3, TRA2A, DARS1, PCBP3, WDR62, TEX10, CPSF3, IMPDH2, ESR1, GTPBP4, MRPS7,
SMAP2, UTP23, MBNL1, LARP1B, PIK3R4, PTRH1, BLVRB, LACTB, MRPL9, PRPH, C19orf53, SLC27A2, DBR1, NDUFA5, MRPL41, TCERG1, STAU1, RPS12, RAB35, CUL4A, GDI2, APOE, G6PD, WDR77, PUS7L,
RRP1B, RNMT, UNC45A, H2BC26, PYCR1, IK, ATAD3B, EIF3B, SCAP, POLR3C, MTFMT, RPL36AL, TBL2, NUCLEOLIN, RPS27L, PDLIM7, H3C2, GNAI3, CENPV, PKP3, AP2B1, MELK, RPS6KA3, MCCC1, CAVIN1,
CPSF6, COPB1, SDCBP, RPL10A, AIMP2, ACTN1, POLR3F, RARS2, THEM6, TUFM, STIP1, NRIP1, VMAC, ESYT2, MDN1, UBR3, EEF1A1P5, S100A6, GLRX3, TRMT112, RPS17, MGME1, NUP93, LUC7L, PNO1,
NEBL, RPS16, HNRNPU, SLC3A2, TNIK, DDX28, SIRT7, PABPC3, BCAS2, NUP155, RAB11B, POLR2C, PDCD10, BRI3BP, SPECC1L, GAR1, MED12, HEATR1, MED16, PPIL4, PLS3, PSMB3, MARK3, KRT9, NHP2,
RAC2, DAB2, SPTBN2, MTDH, G3BP2, AK2, ANKFY1, EPB41L5, NONO, NELFCD, RPS4Y2, EEF1D, PPP1R9B, CPSF1, RPUSD3, PMVK, CTSG, FIP1L1, TSR2, RPL27, CLCF1, PEG10, GNL2, QPCTL, ACSM3,
ADAMTSL4, PARP1, DHX36, LGALS7B, MAX, RPL13, IPO4, TRIM56, TMPO, LGALS3BP, HSPA1L, ST13, H2BC12, THRAP3, PTS, YWHAE, MRPS18C, POTEF, H2AC19, DYNC1LI2, ALDOA, AARS1, HBG2, DRG1, SERPINB4,
DSC1, ZNF512B, TUBB6, FLG, SRSF11, HACD3, PA2G4, PUM3, RBM10, PHGDH, HNRNPH2, PLCD3, DNAJB11, SPCS3, ACTG2, SSBP1, MCM2, RPSA, ABT1, TSLIG3A, ARCN1, TPI1, AKAP1, TMEM165, KRT1,
H2BC7, ACOT8, XRCC6, PRDX3, TFRC, VCL, MCM4, NCOA3, CCDC124, AGRN, MRPS2, SHC1, CHD4, UHRF1, A1CF, HBZ, SEC61B, ZW10, PDHB, CPNE1, CKAP5, H1-10, GSTO1, LAMB1, NMT1,
YWHAB, SIPA1, ARF4, HNRNPM, RPS15, POLD2, MED17, ATP5PO, PIGK, TUBA1A, P4HB, CHMP4B, GP1BB, RPS19, MYL12B, HNRNPAB, COBLL1, YBX1, SAR1A, HSPA9, DDX56, CGN, LIMA1, HSPA5, SIN3A,
RPS10P5, TTLL12, VTA1, RPL18, NOP14, CAMKK2, DDX17, PCMT1, IRS4, VARS1, TECR, ADAR, STRBP, RRS1, GTF2E2, CAMSAP3, CWC27, SRSF1, MLEC, RBBP7, LRPPRC, POLRMT, YTHDF2, HERC5, HSD17B4,
RPP38, DLGAP4, TMED9, RPL10, PLEC, CAP1, WDR6, HSPA4L, GIGYF1, H2BC12L, PPRC1, DHX16, YARS1, LYAR, RNASEH1, H2BC1, MYH7, SLC25A3, RPS10, CWC15, RPLP0, SPRR1B, TIA1, ITGB1, EIF2S2,
DLAT, PRDX2, RPLP2, RCC1, SOX15, FGFBP1, PDCD6IP, ANKRD30B, NXF1, RPL35A, DDRGK1, PRPF19, FLNB, HARS1, TUBB2B, LYZ, NEXN, H1-5, PKN2, CHCHD3, MYH10, EXOSC5, ELAVL1, AGO1, SDAD1,
MACROH2A1, NME1, VARS2, ACTL6A, SNRPB2, TPM3, RAI14, ARPC4, CLTC, CD2AP, SMCHD1, ZFR, SNRNP40, DIMT1, SAFB2, PPIH, PSMD11, SFN, CNBP, ANXA1, TRAP1, CDC42, HMGA2, IDI1, PNKP,
DOK6, AAK1, SLC25A4, ADD3, LGALS1, ARPC1A, ATP5F1C, COPA, DPY30, TRMT61A, GNB3, PSMC2, CUL2, UPF1, AGK, KRT6B, RPS28, PPIG, CAD, MRPL12, LMO7, VAV2, PSMD2, RPL4, MRPS18B,
ZC3H18, EXOSC7, DNAJB1, LLPH, RPS3, H3-4, FAU, PIP4K2A, MRPS14, ATP5F1D, TMEM109, NKRF, TRIP12, NACA, GTF3C2, SPOUT1, SPCS1, SLC25A5, LSM12, RPL36, POP1, TOGARAM1, ITGA4, ATP2A2, RPL36A,
FLG2, PRDX6, SRP9, REPIN1, QARS, MRPS35, NEFH, MICU1, CNP, ATF2, WDR18, PDLIM5, LAMA5, CDK1, TFAM, RBM39, FAM120A, SLC4A5, VPS35, STK33, GEMIN4, AP2S1, RXRB, PRKAA2, RBBP4,
BAG2, APOBEC3C, CLPB, CNN1, CHD3, RBM22, NENF, EIF3C, IGHG1, ISY1, FERMT3, RBM14, H2AX, CLIC5, SPATS2L, DLD, XPO5, SRSF3, DNAJC13, NCCRP1, POLR2I, UBA52, MCM7, CSNK1A1, PES1,
PWP1, TNPO1, DDX20, PAWR, CCDC59, HSPA8, EPN1, MIDEAS, FCF1, UBC, MYH14, CALR, TGM2, DDX50, NOM1, NQO2, PIK3R2, FDFT1, LASP1, SPTAN1, ATG2A, STK3, API5, GMPS, PI4KA,
SRRT, MRPS22, RPS8, PGAM5, KCNAB2, H2BC9, AP2M1, COPG2, ATAD3A, EPS15, ALYREF, DSG1, MYO6, IDS, MARK1, USP15, PSPC1, LARP1, KLF16, SDHB, PRKRA, HSP90B1, COA5, DDOST, LIN7C,
CD59, TOP3A, LDHB, TMED2, ASF1B, TKT, DHX8, BICD1, RSU1, HIP1, SPTBN1, TUBB4A, NDUFV2, FTSJ3, UTP14A, TUBA1B, PAN2, TRIM29, VIM, ANXA6, ACAD11, PRPF4, ECE1, PPP6R3, STK31,
SERPINH1, SEPTIN7, METTL1, ILF2, ZC3H4, H2AC14, VDAC2, GSTM1, STX4, SYNE1, YWHAQ, MOV10, TRIM28, FHOD1, CSDE1, GSTP1, SEC24C, PHB1, TNK1, IGF2BP1, H1-4, SLC25A1, EIF2B4, CUL3, PPP3CA,
SF3A2, PRUNE2, SUB1, CIRBP, HSPA1B, SNRPF, PSMD12, ILK, HMGA1, NSUN4, BUB3, PRKCI, POU2F1, AIFM1, RNASE3, RANBP1, RPS18, AGFG1, RBM4, RRBP1, CRCP, DKC1, CALD1, FAR1, GLYR1,
SUPT16H, LDHA, KPNB1, MAPK8, GALE, CAPZB, RRP12, RPL19, POLR2B, HCFC2, CSTF3, DUS3L, SRRM1, H2AC1

Link: http://www.ncbi.nlm.nih.gov/gene/6231
